GO term: L-iduronidase activity
Species: Homo sapiens
Database: Gene Ontology annotations
Description: Catalysis of the hydrolysis of alpha-L-iduronosidic linkages in dermatan sulfate. Can also hydrolyze alpha-L-iduronosidic linkages in heparan sulfate.
Identifier: GO:0003940
Parent terms: is a hydrolase activity, hydrolyzing O-glycosyl compounds
Aspect: molecular function
Evidence codes: EXP inferred from experiment; IBA biological aspect of ancestor; IDA direct assay; IEA electronic annotation; TAS traceable author statement

Genes annotated directly (1):
- IDUA (alpha-L-iduronidase): enables, EXP PMID:23959878; IDA PMID:24036510; TAS PMID:2470345; TAS; 2 more
